PRSS23
Homo sapiens, Harmonizome dataset Pathway Commons Protein-Protein Interactions

protease, serine, 23. This gene encodes a conserved member of the trypsin family of serine proteases. Mouse studies found a decrease of mRNA levels of this gene after ovulation was induced. Alternative splicing results in multiple transcript variants. [provided by RefSeq, Jun 2014] (NCBI Entrez Gene Database, 11098)

Link: http://www.ncbi.nlm.nih.gov/gene/11098
Set type: interacting protein
Association: protein-protein associations from low-throughput or high-throughput protein-protein interaction data
Measurement: association by data aggregation

Genes (27):
EFNA3, SLC25A6, CHP1, TRAPPC4, PPIA, RPL4, UBC, RECQL4, GATD1, PDPK1, NOC4L, NCAPD3, RACGAP1, TCF12, FXR1, APP, ODF2L, HSPA4, SHMT1, NIPBL, TMEM222, ACTG1, MAPK8IP2, B2M, GRK6,
ELAVL1, PHF23
